Organism: Homo sapiens
Source: Rat Genome Database disease ontology annotations (part 1 of 2)
Evidence codes: EXP inferred from experiment; IAGP association of genotype and phenotype; IEP expression pattern; IMP mutant phenotype; ISO sequence orthology

Genes annotated directly (575):
- PIGN: IAGP from ClinVar PMID:28492532
- MIR17HG: IAGP from ClinVar PMID:21892160
- APC: IAGP from ClinVar PMID:1316610
- CBL: IAGP from ClinVar; IAGP from ClinVar PMID:25741868
- CTCF: IAGP from ClinVar; IAGP from ClinVar PMID:25741868
- SMPD1: IAGP from ClinVar PMID:12369017; IAGP from ClinVar PMID:15221801; IAGP from ClinVar PMID:1618760
- H3-3B: IAGP from ClinVar; IAGP from ClinVar PMID:25741868; IAGP from ClinVar PMID:28492532
- SLC25A24: IAGP from ClinVar PMID:25741868
- UBA2: IAGP from ClinVar PMID:25741868
- DGKZ: IAGP from ClinVar PMID:28492532
- SMARCA5: IAGP from ClinVar; IAGP from ClinVar PMID:25741868
- ADAMTS17: IAGP from ClinVar PMID:25741868
- RPAIN (RPA interacting protein): IAGP from ClinVar PMID:25741868
- TUBB: IAGP from ClinVar PMID:25741868
- ZAP70: IAGP from ClinVar PMID:25741868
- SCNN1B: IAGP from ClinVar PMID:25741868
- COL11A2: ISO from OMIA PMID:23527306
- PAPSS2: IAGP from ClinVar PMID:25741868
- RNASEH2A: IAGP from ClinVar PMID:25741868
- YARS2: IAGP from ClinVar PMID:25638461
- MED12 (mediator complex subunit 12): IAGP from ClinVar PMID:25741868
- TAFAZZIN: IAGP from ClinVar PMID:25741868
- SLC39A14: IAGP from ClinVar PMID:25741868
- SHOC2: IAGP from ClinVar PMID:22670144
- ECHS1: IAGP from ClinVar PMID:25741868
- CRTAP: IAGP from ClinVar PMID:16199547
- MAU2: IAGP from ClinVar PMID:25741868
- FAS: IAGP from ClinVar PMID:28492532
- CEP120 (centrosomal protein 120): IAGP from ClinVar PMID:25741868
- UBE2A: IAGP from ClinVar; IAGP from ClinVar PMID:25741868
- ERCC6: IAGP from ClinVar PMID:10767341; IAGP from ClinVar PMID:18628313
- YWHAE: IAGP from ClinVar PMID:25741868
- GRIA4: IAGP from ClinVar PMID:25741868
- GJA8: IAGP from ClinVar PMID:19684000
- WBP11: IAGP from ClinVar PMID:25741868
- PFAS: IAGP from ClinVar PMID:25741868
- FAT4: IAGP from ClinVar PMID:25741868
- MYO18B: IAGP from ClinVar PMID:28492532
- MPDU1: IAGP from ClinVar PMID:25741868
- KMT2A: IAGP from ClinVar; IAGP from ClinVar PMID:22795537; IAGP from ClinVar PMID:25741868
- WWOX (WW domain containing oxidoreductase): ISO PMID:17803050; ISO PMID:18676360; ISO PMID:19500159
- CNTNAP2: IAGP from ClinVar PMID:19896112; IAGP from ClinVar PMID:25741868
- CDKN1C (cyclin dependent kinase inhibitor 1C): IAGP from ClinVar PMID:25741868
- ANTXR2: IAGP from ClinVar PMID:12973667
- SOX11: IAGP from ClinVar PMID:25741868
- SETD5: IAGP from ClinVar; IAGP from ClinVar PMID:25741868; IAGP from ClinVar PMID:28492532
- GAA: IAGP from ClinVar PMID:11949932
- CLPP: IAGP from ClinVar PMID:25741868
- CTSC: IAGP from ClinVar PMID:28492532
- ANKRD17: IAGP from ClinVar PMID:25741868
- TGFBI: IAGP from ClinVar PMID:11923233
- SERPINF1 (serpin family F member 1): IAGP from ClinVar PMID:21353196
- EGF (epidermal growth factor): IAGP from ClinVar PMID:17576681
- CHD7: IAGP from ClinVar; IAGP from ClinVar PMID:16169932
- GABRG2 (gamma-aminobutyric acid type A receptor subunit gamma2): IAGP from ClinVar PMID:25741868
- FLNB: IAGP from ClinVar; IAGP from ClinVar PMID:16752402; IAGP from ClinVar PMID:25741868
- DNASE1L3 (deoxyribonuclease 1L3): IAGP from ClinVar PMID:25741868
- NALCN: IAGP from ClinVar PMID:25683120
- TRAIP (TRAF interacting protein): EXP from CTD PMID:26595769
- POU1F1: IAGP from ClinVar PMID:15928241
- GRIN1: IAGP from ClinVar PMID:25741868
- TRPC5: IAGP from ClinVar PMID:25741868
- FLNA: IAGP from ClinVar PMID:25741868
- CFTR: IAGP from ClinVar PMID:11168024; IAGP from ClinVar PMID:11186891; IAGP from ClinVar PMID:16199547
- IFT172: IAGP from ClinVar PMID:25741868
- IDUA: IAGP from ClinVar PMID:25741868
- CAMK2D: IAGP from ClinVar PMID:25741868
- ALG2 (ALG2 alpha-1,3/1,6-mannosyltransferase): IAGP from ClinVar PMID:25741868
- PAH (phenylalanine hydroxylase): IAGP from ClinVar PMID:10479481
- ABL1: IAGP from ClinVar PMID:20841568
- PLVAP: IAGP from ClinVar PMID:25741868
- TCF20: IAGP from ClinVar PMID:25741868
- PDCD10: IAGP from ClinVar PMID:15543491
- GH1: IAGP from ClinVar; IAGP from ClinVar PMID:25741868; IAGP PMID:27252485; 3 more
- MYCN: IAGP from ClinVar; IAGP from ClinVar PMID:15821734
- AMER1 (APC membrane recruitment protein 1): IAGP from ClinVar PMID:25741868
- TNXB: IAGP from ClinVar PMID:25741868
- BMPR1B: IAGP from ClinVar PMID:25741868
- SEPTIN9: IAGP from ClinVar PMID:16186812
- RECQL4: IAGP from ClinVar PMID:25741868
- AARS1: IAGP from ClinVar PMID:25741868
- CAV1: IAGP from ClinVar PMID:25741868
- BLM: IAGP from ClinVar PMID:17407155
- POC1A: IAGP from ClinVar PMID:25741868
- FAT1: IAGP from ClinVar PMID:25741868
- SLC26A3: IAGP from ClinVar PMID:16199547
- LMBRD1: IAGP from ClinVar PMID:28492532
- COL1A2 (collagen type I alpha 2 chain): IAGP from ClinVar PMID:16786509; IAGP from ClinVar PMID:17078022; IAGP from ClinVar PMID:25741868; 1 more
- HESX1: IAGP from ClinVar PMID:10599689; IAGP from ClinVar PMID:19093031; IAGP from ClinVar PMID:25741868
- SOX9: IAGP from ClinVar; IAGP from ClinVar PMID:25741868
- PEX6: IAGP from ClinVar PMID:15542397; IAGP from ClinVar PMID:28492532
- BAP1: IAGP from ClinVar PMID:25741868
- CIT: IAGP from ClinVar PMID:25741868
- FGD1: IAGP from ClinVar PMID:19261807
- FKRP: IAGP from ClinVar PMID:25741868
- DVL1 (dishevelled segment polarity protein 1): IAGP from ClinVar PMID:25741868
- VPS13B: IAGP from ClinVar; IAGP from ClinVar PMID:15141358; IAGP from ClinVar PMID:25741868
- EYA1 (EYA transcriptional coactivator and phosphatase 1): IAGP from ClinVar PMID:10464653
- AFF4: IAGP from ClinVar PMID:25730767
- MYH7B: IAGP from ClinVar; IAGP from ClinVar PMID:28492532
- KCNJ11: IAGP from ClinVar PMID:17021801
- KMT2C: IAGP from ClinVar PMID:25741868
- RERE: IAGP from ClinVar PMID:25741868
- BTD: IAGP from ClinVar PMID:25741868
- SLC39A13: IAGP from ClinVar PMID:25741868
- PDE3A: IAGP from ClinVar PMID:25961942
- SNX14: IAGP from ClinVar PMID:25439728
- SATB2: IAGP from ClinVar PMID:25356970
- MYLK: IAGP from ClinVar PMID:25741868
- NTHL1: IAGP from ClinVar PMID:25741868
- SPOP: IAGP from ClinVar PMID:25741868
- PNKP: IAGP from ClinVar PMID:20118933; IAGP from ClinVar PMID:25741868
- SRCAP: IAGP from ClinVar PMID:23621943; IAGP from ClinVar PMID:25433523
- CACNA1A: IAGP from ClinVar PMID:11439943; IAGP from ClinVar PMID:16325861
- CYP11B2: IAGP from ClinVar PMID:12788848
- GNPTAB: IAGP from ClinVar PMID:16199547
- NHEJ1: IAGP from ClinVar PMID:16439204
- CNOT1: IAGP from ClinVar PMID:25741868
- TRIM37 (tripartite motif containing 37): IAGP PMID:10888877; IAGP from ClinVar PMID:25741868
- CHD4: IAGP from ClinVar; IAGP from ClinVar PMID:25741868
- SURF1: IAGP from ClinVar PMID:10443880
- EXOC6B: IAGP from ClinVar PMID:23422942
- ESPN: IAGP from ClinVar PMID:28492532
- GPR161: IAGP from ClinVar PMID:25322266
- FZD2: IAGP from ClinVar; IAGP from ClinVar PMID:28492532
- RRAS2: IAGP from ClinVar PMID:17656362; IAGP from ClinVar PMID:25741868
- EFTUD2: IAGP from ClinVar PMID:25741868
- AGL: IAGP from ClinVar PMID:10655153
- PANK2: IAGP from ClinVar PMID:11479594
- CDC45: IAGP from ClinVar PMID:28492532
- GATAD2B: IAGP from ClinVar PMID:25741868
- KCNJ2 (potassium inwardly rectifying channel subfamily J member 2): IAGP from ClinVar PMID:12148092; IAGP from ClinVar PMID:16217063
- TAPT1: IAGP from ClinVar PMID:25741868
- METTL23 (methyltransferase 23, arginine): IAGP from ClinVar; IAGP from ClinVar PMID:25741868
- CC2D2A: IAGP from ClinVar PMID:16199547
- CTR9: IAGP from ClinVar PMID:25741868
- STAG1: IAGP from ClinVar; IAGP from ClinVar PMID:25741868
- MPO: IAGP from ClinVar PMID:15108282
- COL4A2: IAGP from ClinVar PMID:22209247
- GNB1: IAGP from ClinVar PMID:25741868
- ARSA: IAGP from ClinVar PMID:10477432
- COL11A1: IAGP from ClinVar PMID:16199547; IAGP from ClinVar PMID:25741868
- OCRL: IAGP from ClinVar PMID:21031565
- LTBP1 (latent transforming growth factor beta binding protein 1): IAGP from ClinVar PMID:25741868
- DYNC1H1: IAGP from ClinVar; IAGP from ClinVar PMID:23603762; IAGP from ClinVar PMID:25741868
- WDR81: IAGP from ClinVar PMID:25741868
- ARF3: IAGP from ClinVar PMID:25741868
- ZIC2: IAGP from ClinVar PMID:11285244
- MVK (mevalonate kinase): IAGP from ClinVar PMID:20194276
- BMP4: IAGP from ClinVar PMID:25741868
- RLIM: IAGP from ClinVar PMID:25741868
- FRA10AC1: IAGP from ClinVar PMID:25741868
- TUBB2B: IAGP from ClinVar PMID:25741868
- PRMT7: IAGP from ClinVar; IAGP from ClinVar PMID:25741868
- XIAP (X-linked inhibitor of apoptosis): IAGP from ClinVar PMID:19398375
- C12orf57 (chromosome 12 open reading frame 57): IAGP from ClinVar PMID:21937992
- NDUFAF8: IAGP from ClinVar PMID:25741868
- CALM1: IAGP from ClinVar PMID:25741868
- SOS1: IAGP from ClinVar; IAGP from ClinVar PMID:17143282; IAGP from ClinVar PMID:17143285; 2 more
- BBS2: IAGP from ClinVar PMID:25741868
- ZNF292: IAGP from ClinVar PMID:25741868
- MACF1 (microtubule actin crosslinking factor 1): IAGP from ClinVar; IAGP from ClinVar PMID:25741868; IAGP from ClinVar PMID:28492532
- ACTB: IAGP from ClinVar; IAGP from ClinVar PMID:12325076; IAGP from ClinVar PMID:25741868
- ODAD2: IAGP from ClinVar PMID:25741868
- MT-TK: IAGP from ClinVar PMID:12784281
- MT-TE: IAGP from ClinVar PMID:28027978
- SCN5A: IAGP from ClinVar PMID:12106943
- GLI2: IAGP from ClinVar; IAGP from ClinVar PMID:25741868
- KAT6B: IAGP from ClinVar PMID:25741868
- CUL4B: IAGP from ClinVar PMID:10978355; IAGP from ClinVar PMID:17236139; IAGP from ClinVar PMID:25741868
- ACP5: IAGP from ClinVar PMID:21217752
- INSR: IAGP from ClinVar PMID:25741868
- WDR19: IAGP from ClinVar PMID:23683095
- TTBK1: IAGP from ClinVar PMID:25741868
- ROBO1: IAGP from ClinVar PMID:25410734; IAGP from ClinVar PMID:25741868
- ARID1A: IAGP from ClinVar; IAGP from ClinVar PMID:25741868
- LTBP2: IAGP from ClinVar PMID:25741868
- DCAF17 (DDB1 and CUL4 associated factor 17): IAGP from ClinVar PMID:25741868
- SCN2A (sodium voltage-gated channel alpha subunit 2): IAGP from ClinVar; IAGP from ClinVar PMID:18414213; IAGP from ClinVar PMID:25741868
- CACNA1E: IAGP from ClinVar PMID:17660294
- SLC6A1 (solute carrier family 6 member 1): IAGP from ClinVar PMID:25865495; IAGP from ClinVar PMID:28492532
- MEGF8: IAGP from ClinVar PMID:25741868
- DONSON: EXP from CTD PMID:28191891; IAGP from ClinVar PMID:25741868
- TG: EXP from CTD PMID:24582622; ISO PMID:10760744 | treatment, ISO PMID:16365524
- ARFGEF1: IAGP from ClinVar PMID:25741868
- LSR: IAGP from ClinVar PMID:25741868
- SZT2: IAGP from ClinVar PMID:25741868
- STAT3: IAGP from ClinVar PMID:25741868
- TNFRSF1A: IAGP from ClinVar PMID:25741868
- KDM6A: IAGP from ClinVar; IAGP from ClinVar PMID:23076834
- SRRT: IAGP from ClinVar PMID:25741868
- ASH1L: IAGP from ClinVar; IAGP from ClinVar PMID:25741868
- CSF1R: IAGP from ClinVar PMID:22197934; IAGP from ClinVar PMID:24120500
- LRP6: IAGP from ClinVar PMID:25741868
- CIC: IAGP from ClinVar PMID:25741868
- PYCR1: IAGP from ClinVar PMID:25741868
- FN1: IAGP from ClinVar PMID:25741868
- DOK7: IAGP from ClinVar PMID:16917026
- MCM8: IAGP from ClinVar PMID:31042289
- PTCH1: IAGP from ClinVar PMID:25637381
- FANCB: IAGP from ClinVar PMID:25741868
- SIN3A: EXP from CTD PMID:27399968; IAGP from ClinVar; IAGP from ClinVar PMID:25741868
- MTFMT: IAGP from ClinVar PMID:21907147; IAGP from ClinVar PMID:22499348
- NTRK1: IAGP from ClinVar PMID:10861667
- WNT4: EXP from CTD PMID:17505543
- DMRT2: IAGP from ClinVar PMID:25741868
- SYN1: IAGP from ClinVar PMID:25741868
- EP300 (EP300 lysine acetyltransferase): IAGP from ClinVar PMID:25741868; IAGP from ClinVar PMID:28492532
- MARS1: IAGP from ClinVar PMID:25741868
- SARS2: IAGP from ClinVar PMID:25741868; IAGP from ClinVar PMID:28492532
- EXT1: IAGP from ClinVar PMID:17041877; IAGP from ClinVar PMID:25741868
- SLC9A1: IAGP from ClinVar; IAGP from ClinVar PMID:28492532
- SHOX: IAGP from ClinVar PMID:11889216; IAGP from ClinVar PMID:21681106; IAGP from ClinVar PMID:25741868
- DDX3X: IAGP from ClinVar; IAGP from ClinVar PMID:22722829; IAGP from ClinVar PMID:25741868
- NIPBL (NIPBL cohesin loading factor): IAGP from ClinVar PMID:25741868
- MECP2: IAGP from ClinVar PMID:11055898; IAGP from ClinVar PMID:11309367; IAGP from ClinVar PMID:28492532
- SLC29A3: IAGP from ClinVar PMID:18940313
- LAS1L: IAGP from ClinVar PMID:25741868
- ATP7A (ATPase copper transporting alpha): IAGP from ClinVar PMID:18414213
- GSTM4: treatment, ISO PMID:24285747
- ZDHHC15: IAGP from ClinVar PMID:25741868
- HARS1: IAGP from ClinVar PMID:17576681; IAGP from ClinVar PMID:25741868
- IGF1R: IAGP from ClinVar; IAGP from ClinVar PMID:22309212; IAGP from ClinVar PMID:25741868
- KRT9: IAGP from ClinVar PMID:22262370
- COL2A1: IAGP from ClinVar; IAGP from ClinVar PMID:15895462; IAGP from ClinVar PMID:17078022; 2 more
- VDR: IAGP PMID:24015038 | treatment, IAGP PMID:26400282
- TBCK: IAGP from ClinVar PMID:25741868
- MED13L: IAGP from ClinVar; IAGP from ClinVar PMID:25741868
- CTSK: IAGP from ClinVar PMID:10074491; IAGP from ClinVar PMID:24767306; IAGP from ClinVar PMID:25741868
- ABCB7: IAGP from ClinVar PMID:26242992
- FEZF2: IAGP from ClinVar PMID:25741868
- GHRL: IEP PMID:20861603
- TOGARAM1: IAGP from ClinVar PMID:32453716
- POLR3B: IAGP from ClinVar PMID:22036171; IAGP from ClinVar PMID:22036172
- POLG: IAGP from ClinVar PMID:11431686
- KCNQ5 (potassium voltage-gated channel subfamily Q member 5): IAGP from ClinVar PMID:28492532
- TLK2 (tousled like kinase 2): IAGP from ClinVar; IAGP from ClinVar PMID:25741868; IAGP from ClinVar PMID:28492532
- ITPR1 (inositol 1,4,5-trisphosphate receptor type 1): IAGP from ClinVar PMID:12824425
- HSD17B4: IAGP from ClinVar PMID:24033266
- ASXL3: IAGP from ClinVar; IAGP from ClinVar PMID:25741868
- TAB2: IAGP from ClinVar PMID:25741868
- FGF10: IAGP from ClinVar PMID:25741868
- SPEN: IAGP from ClinVar PMID:25741868
- TUBB3: IAGP from ClinVar PMID:18414213
- MED13: IAGP from ClinVar PMID:25741868
- STAG2 (STAG2 cohesin complex component): IAGP from ClinVar; IAGP from ClinVar PMID:28492532
- MED27: IAGP from ClinVar PMID:25741868
- GMPPB: IAGP from ClinVar PMID:23768512
- ARSB: IAGP from ClinVar PMID:10923267
- BRAF: IAGP from ClinVar; IAGP from ClinVar PMID:11313766; IAGP from ClinVar PMID:16439621; 2 more
- LAMA5: IAGP from ClinVar; IAGP from ClinVar PMID:25741868; IAGP from ClinVar PMID:28492532
- BCL11B (BCL11 transcription factor B): IAGP from ClinVar PMID:25741868
- OTX2: IAGP from ClinVar PMID:22715480
- GHR: IAGP from ClinVar PMID:14594108; IAGP from ClinVar PMID:15055350; IAGP from ClinVar PMID:25741868; 2 more | treatment, IAGP PMID:22026923
- ALDH5A1: IAGP from ClinVar PMID:17576681
- ST3GAL5: IAGP from ClinVar PMID:28492532
- AIRE: IAGP from ClinVar PMID:25741868
- TSPEAR: IAGP from ClinVar PMID:24033266
- SMARCA4: IAGP from ClinVar PMID:25741868
- GALNS: IAGP from ClinVar PMID:10814710; IAGP from ClinVar PMID:15235041; IAGP from ClinVar PMID:16287098
- KDM1A: IAGP from ClinVar PMID:25741868
- IHH: IAGP from ClinVar PMID:25741868
- GGCX: IAGP from ClinVar PMID:18800149
- MME: IAGP from ClinVar PMID:25741868
- DLAT: IAGP from ClinVar PMID:25741868
- ORC1: EXP from CTD PMID:21358633; IAGP from ClinVar PMID:21358631; IAGP from ClinVar PMID:25741868
- CLTC: IAGP from ClinVar; IAGP from ClinVar PMID:19344873; IAGP from ClinVar PMID:25741868
- ELN: IAGP from ClinVar PMID:25741868
- LEMD2 (LEM domain nuclear envelope protein 2): IAGP from ClinVar PMID:25741868
- CDH23: IAGP from ClinVar PMID:18429043; IAGP from ClinVar PMID:25741868; IAGP from ClinVar PMID:28492532
- AVPR2: IAGP from ClinVar PMID:1303257
- RPS6KA3: IAGP from ClinVar PMID:16199547
- DHX30: IAGP from ClinVar PMID:25741868
- NLRP3: IAGP from ClinVar PMID:11687797
- CWC27: IAGP from ClinVar PMID:25741868
- ARHGEF9: IAGP from ClinVar PMID:28492532
- WDR35: IAGP from ClinVar PMID:25741868
- MTOR: IAGP from ClinVar PMID:23636326
- RPL13: IAGP from ClinVar PMID:23956136
- BRAT1: IAGP from ClinVar PMID:22279524
- HUWE1: IAGP from ClinVar; IAGP from ClinVar PMID:25741868
- POLR3A: IAGP from ClinVar PMID:25741868
- ANK2: IAGP from ClinVar PMID:25741868
- ATP1A2: IAGP from ClinVar PMID:25741868
- WDR62: ISO PMID:24875059
- RBBP5: IAGP from ClinVar PMID:25741868
- DMD: IAGP from ClinVar PMID:11524473; IAGP from ClinVar PMID:15643612; IAGP from ClinVar PMID:25741868
- TP63: IAGP from ClinVar PMID:25741868
- ALX4 (ALX homeobox 4): IAGP from ClinVar PMID:19692347
- HDAC2: IAGP from ClinVar PMID:11302704
- SLC26A2: IAGP from ClinVar PMID:25741868
- TRIO: IAGP from ClinVar; IAGP from ClinVar PMID:25741868
- TRNT1: IAGP from ClinVar PMID:28492532
- NGLY1: IAGP from ClinVar PMID:16199547
- DNM1: IAGP from ClinVar PMID:25741868
- MORC2: IAGP from ClinVar PMID:25741868
- MAGEL2: IAGP from ClinVar; IAGP from ClinVar PMID:25473036
- PGAP2: IAGP from ClinVar PMID:25741868
- STXBP1: IAGP from ClinVar PMID:18414213
- TGFBR2: IAGP from ClinVar PMID:25741868
- GJB2: IAGP from ClinVar PMID:10204859; IAGP from ClinVar PMID:10376574
- NUF2: IAGP from ClinVar; IAGP from ClinVar PMID:25741868
- RSPH4A (radial spoke head component 4A): IAGP from ClinVar PMID:16199547
- TGM1 (transglutaminase 1): IAGP from ClinVar PMID:18948357
- HDAC8: IAGP from ClinVar PMID:21320778
- ATRX: IAGP from ClinVar PMID:21267006; IAGP from ClinVar PMID:25741868

Disease: Dwarfism
A genetic or pathological condition that is characterized by short stature and undersize. Abnormal skeletal growth usually results in an adult who is significantly below the average height.
Identifier: DOID:9007661
Synonyms: Nanism; short stature
Parent terms: is a bone development disease; is a endocrine system disease; is a genetic disease
Child terms with annotated genes: congenital hypothyroidism (65); mulibrey nanism (3); Weill-Marchesani syndrome (7); Boomerang dysplasia (1); rapadilino syndrome (1); 3-M syndrome (3); Robinow syndrome (10); Desbuquois dysplasia (3); fibrochondrogenesis (2); isolated growth hormone deficiency (21); Seckel syndrome 1 (3); Seckel syndrome 4 (1); Seckel syndrome 2 (2); Zaki syndrome (1); diphthamide deficiency syndrome (4); Watson syndrome (1); joint laxity, short stature, and myopia (1); otospondylomegaepiphyseal dysplasia, autosomal recessive (2); hypochondroplasia (1); Kniest dysplasia (1); acromesomelic dysplasia (9); Kenny-Caffey syndrome type 2 (2); anauxetic dysplasia (3); AMED syndrome (1); short stature, hearing loss, retinitis pigmentosa, and distinctive facies (1); intellectual developmental disorder with abnormal behavior, microcephaly, and short stature (1); Silverman-Handmaker type dyssegmental dysplasia (1); Dyggve-Melchior-Clausen disease (2); geroderma osteodysplasticum (1); Oliver-McFarlane syndrome (1); metatropic dysplasia (1); parastremmatic dwarfism (1); intellectual developmental disorder with short stature and behavioral abnormalities (1); Aarskog syndrome (1); De Sanctis-Cacchione syndrome (1); spondylometaepiphyseal dysplasia, short limb-hand type (1); spondylometaphyseal dysplasia Megarbane-Dagher-Melike type (1); Silver-Russell syndrome (12); diastrophic dysplasia (2); Cockayne syndrome (10); achondroplasia (19); Growth Hormone Insensitivity with Immune Dysregulation (2); SHORT STATURE, OLIGODONTIA, DYSMORPHIC FACIES, AND MOTOR DELAY (1); SHORT STATURE, MICROCEPHALY, AND ENDOCRINE DYSFUNCTION (1); Microcephalic Osteodysplastic Primordial Dwarfism (6); Growth Retardation, Developmental Delay, Coarse Facies, and Early Death (1); Short Limb Dwarfism Al Gazali Type (1); Microcephaly, Short Stature, and Polymicrogyria with or without Seizures (1); PRIMORDIAL DWARFISM-IMMUNODEFICIENCY-LIPODYSTROPHY SYNDROME (1); Lessel-Kubisch Syndrome (1); Atelosteogenesis Type 3 (1); Short Stature and Microcephaly with Genital Anomalies (1); Short Stature, Facial Dysmorphism, and Skeletal Anomalies with or without Cardiac Anomalies (2); SHORT STATURE WITH MICROCEPHALY AND DISTINCTIVE FACIES (1); Juberg-Hayward Syndrome (2); Tessadori-Bicknell-van Haaften neurodevelopmental syndrome 1 (1); INTELLECTUAL DEVELOPMENTAL DISORDER WITH SHORT STATURE, FACIAL ANOMALIES, AND SPEECH DEFECTS (1); SHORT STATURE-MICROGNATHIA SYNDROME (1); SHORT STATURE, DAUBER-ARGENTE TYPE (1); Macrocephaly/Megalencephaly Syndrome, Autosomal Recessive (1)
